# uropod membrane (GO:0031259)

Organism: Homo sapiens
Source: miEAA, GO Annotations indirect mature

microRNAs (49):
hsa-miR-1224-3p, hsa-miR-1226-5p, hsa-miR-1250-3p, hsa-miR-125a-3p, hsa-miR-3126-5p, hsa-miR-3155a, hsa-miR-3155b, hsa-miR-3190-5p, hsa-miR-335-5p, hsa-miR-338-3p, hsa-miR-340-3p, hsa-miR-3663-5p, hsa-miR-3934-5p, hsa-miR-4435, hsa-miR-4446-5p, hsa-miR-4454, hsa-miR-4510, hsa-miR-4684-5p, hsa-miR-484, hsa-miR-495-3p, hsa-miR-548ac, hsa-miR-548ae-3p, hsa-miR-548ah-3p, hsa-miR-548aj-3p, hsa-miR-548am-3p,
hsa-miR-548aq-3p, hsa-miR-548bb-3p, hsa-miR-548d-3p, hsa-miR-548h-3p, hsa-miR-548j-3p, hsa-miR-548x-3p, hsa-miR-548z, hsa-miR-5587-5p, hsa-miR-5688, hsa-miR-6127, hsa-miR-6129, hsa-miR-6130, hsa-miR-6131, hsa-miR-6133, hsa-miR-6734-5p, hsa-miR-6771-3p, hsa-miR-6801-5p, hsa-miR-6827-3p, hsa-miR-6834-5p, hsa-miR-6843-3p, hsa-miR-6848-3p, hsa-miR-6849-3p, hsa-miR-6875-5p, hsa-miR-764
